Organism: Homo sapiens
Source: Harmonizome dataset PFOCR Pathway Figure Associations 2024
Set type: pathway
Association: protein-pathway associations extracted from figures in published literature
Measurement: association by literature curation

Genes (31):
DVL2, DIAPH1, TFEB, PDGFB, CUL2, EGLN1, TGFA, COL21A1, VEGFA, FH, RBX1, EGLN2, CADM2, BIRC7, CREBBP, ARNT, CDKN1A, VHL, EGLN3, PRCC, TFE3, CTSK, TGFB2, EGF, TGFB1,
HIF1A, TGFB3, ELOB, ELOC, EP300, SLC2A1

Gene set: PMC11012314__F7
Boosting Clear Cell Renal Carcinoma-Specific Drug Discovery Using a Deep Learning Algorithm and Single-Cell Analysis (Pathway Figure Optical Character Recognition, )
Study: PMC11012314
Link: https://pfocr.wikipathways.org/figures/PMC11012314__F7.html
